Organism: Candida dubliniensis CD36
Source: Gene Ontology annotations
Aspect: molecular function
Evidence codes: IEA electronic annotation

Genes annotated directly (3):
- CD36_32660 (translation initiation factor 6): enables, IEA
- CD36_85980 (uncharacterized protein): enables, IEA
- MRS7 (Mrs7p): enables, IEA

GO term: ribosome binding
Binding to a ribosome.
Identifier: GO:0043022
Parent terms: is a ribonucleoprotein complex binding
